Organism: Caenorhabditis elegans
Source: Alliance of Genome Resources disease annotations
Evidence codes: IEA electronic annotation

Associated genes (1):
- nhr-23 (Nuclear hormone receptor family member nhr-23): implicated via orthology, IEA based on RORC (Hsa)

Disease: immunodeficiency 42
A primary immunodeficiency disease characterized by onset in infancy of increased susceptibility to mycobacterial and candidal infections that has material basis in homozygous or compound heterozygous mutation in the RORC gene on chromosome 1q21.3.
Identifier: DOID:0111940
Synonyms: autosomal recessive mendelian susceptibility to mycobacterial diseases due to complete RORgamma receptor deficiency; autosomal recessive MSMD due to complete RORgamma receptor defiency; autosomal recessive primary immunodeficiency due to RORC mutation; IMD42
Parent terms: is a autosomal recessive disease; is a primary immunodeficiency disease
